Therapeutic Target Database, successful target

Drugs by highest clinical status
Approved: MLN0002 (modulator)
Phase 2: PN-943; MORF-057; TRK-170 (modulator)
Phase 1: GS-1427
Discontinued in Phase 1: R1295 (modulator); TR-14035 (modulator)

Function: It is expressed on lymphocytes and is responsible for T-cell homing into gut-associated lymphoid tissues through its binding to mucosal addressin cell adhesion molecule (MAdCAM), which is present on high endothelial venules of mucosal lymphoid organs.
Class: Integrin
Synonyms: alpha(4)beta(7) integrin; Alpha 4 beta 7 integrin
Gene: ITGA4-ITGB7
Target: Integrin alpha-4/beta-7 (ITGA4/B7)
